18387200-Genes
Homo sapiens, Harmonizome dataset GeneSigDB Published Gene Signatures

Study: PMID:18387200
Link: http://genesigdb.org/genesigdb/signaturedetail.jsp?signatureId=18387200-Genes
Set type: PubMedID
Association: gene-PubMedID associations by PubMedID of publication reporting gene signature
Measurement: association by data aggregation

Genes (1207):
AAAS, AARS1, ABAT, ABCC13, ABCC3, ABCC5, ABCE1, ABCF2, ABCG1, ABHD12, ABTB1, ACAA2, ACAT2, ACHE, ACOX2, ACSS1, ACTG2, ACTL6A, ACVR1, ADAM15, ADAP1, ADAR, ADCY3, ADCY9, ADIPOR2,
ADIRF, AGPAT5, AHR, AHSA1, AIDA, AIMP1, AIMP2, AIRE, ALDH3B2, ALDH4A1, ALDH6A1, ALDOA, ALG8, ALKBH7, ALPP, AMD1, AMFR, AMPD2, ANAPC1, ANK3, ANKRD44, ANXA2, AP1S1, AP4B1, APOBEC3A,
APP, APPBP2, AREG, ARHGAP12, ARHGEF16, ARL3, ARMCX3, ARMCX6, ARNT, ARNT2, ARPC5, ARPC5L, ASF1B, ASNS, ASPM, ATAD2, ATAD3A, ATF5, ATG10, ATMIN, ATP2A2, ATP6V0A2, ATP6V0A4, ATP6V1B1, ATP6V1G1,
ATRX, AUNIP, AURKA, AURKB, AXIN1, B4GALNT1, B4GALT2, BAK1, BATF, BAZ1A, BCAR3, BCAS1, BCAS2, BCAS3, BCKDHB, BCL2, BCL2L1, BCL6, BCS1L, BFSP2, BIK, BIRC5, BLMH, BLVRB, BLZF1,
BMP7, BMS1, BNIPL, BOP1, BRD8, BRI3BP, BRIX1, BTG1, BTG2, BUB1, BUB1B, BUB3, BUD23, C11orf24, C12orf43, C1orf216, C1QBP, C1QTNF6, C2orf15, C5orf24, C6orf141, CA12, CA2, CAD, CALHM2,
CALM1, CALML5, CAMK1D, CAMK2G, CAMK2N1, CAPN1, CAPZA1, CASP6, CBR3, CBX5, CBX6, CCDC117, CCDC120, CCDC85B, CCDC86, CCNA2, CCNB1, CCNB2, CCND1, CCNE2, CCNF, CCNG1, CCT5, CCT7, CD151,
CD24P4, CD55, CD9, CDC14B, CDC20, CDC45, CDCA4, CDCA5, CDCA7, CDCA8, CDK1, CDK2, CDK4, CDK5RAP2, CDKN2B, CDKN3, CDR2, CDT1, CDV3, CEACAM6, CEBPD, CELSR2, CEMIP2, CENPA, CENPM,
CENPN, CEP55, CERK, CFAP68, CGN, CHAF1B, CHCHD3, CHD6, CHEK1, CHPT1, CHRNA5, CIRBP, CIT, CKAP5, CKB, CKLF, CKS1B, CKS2, CLMN, CLN3, CLTC, CLU, CLUH, CMC2, CMKLR2,
CMSS1, CNIH2, COA7, COBL, COMT, CPE, CRABP2, CREB3L4, CREBBP, CRELD2, CRIM1, CRIP2, CRKL, CSAD, CSE1L, CSK, CSNK1A1, CSRNP1, CSRP1, CSTA, CTDSP2, CTNNA1, CTNNAL1, CTPS1, CTR9,
CTSA, CTSD, CTSL, CTXN1, CUEDC1, CUL4B, CXXC5, CYB5R1, CYP1B1, CYP2J2, CYP4F11, CYP4F3, CYRIB, DAPP1, DARS2, DBF4, DCAF11, DCAF13, DCAF4, DCLRE1B, DCTPP1, DDAH1, DDIAS, DDIT4, DDX10,
DDX18, DDX21, DDX39A, DDX56, DEPTOR, DGKZ, DHCR7, DHODH, DHRS2, DHTKD1, DHX33, DHX34, DHX37, DHX9, DIABLO, DIP2B, DKC1, DKK1, DLGAP5, DLX3, DMC1, DNAJA1, DNAJB9, DNAJC15, DNAJC9,
DOK1, DONSON, DPH2, DPM2, DPYSL2, DPYSL4, DRAM1, DSCC1, DTL, DTNA, DTYMK, DUSP1, DUSP5, DUT, DYNLT3, E2F2, E2F6, EAPP, ECE2, ECI1, EDN1, EEF1E1, EEIG1, EFEMP1, EFHD1,
EFNA1, EFNB2, EGR1, EHD1, EIF2D, EIF3A, EIF4A2, EIF5A, EIF5B, ELF1, ELOVL5, ELOVL6, EML2, EMP2, ENC1, ENTR1, EPCAM, EPS8L2, ERBB3, ERH, ERLIN1, ERRFI1, ESPL1, ETFA, EVA1B,
EXO1, EXO5, EXOSC2, EXOSC5, EXOSC8, EXOSC9, EZH2, FAABTP, FADS1, FAM107B, FAM20C, FAM216A, FAM217B, FANCG, FARSA, FBXL22, FBXL6, FBXO5, FEN1, FEZ2, FGFR4, FGFRL1, FHOD1, FIRRM, FKBP14,
FKBP4, FKBP5, FNBP1, FOS, FOXA1, FOXI1, FOXM1, FTH1, FUNDC1, FUT8, FYTTD1, FZD2, GAB2, GABARAPL2, GABPB1, GABPB2, GADD45B, GAL, GARRE1, GARS1, GART, GCH1, GCSH, GDF15, GDPD3,
GEMIN4, GEMIN5, GEMIN6, GFOD1, GFRA1, GINS2, GINS3, GLA, GLB1L2, GLI4, GLRX5, GMNN, GNL2, GNL3L, GNPNAT1, GOLGA2, GOLGB1, GPER1, GPR155, GPR160, GPRC5A, GPRC5C, GPSM2, GRAMD1A, GREB1,
GRN, GTF2H2, GTF2H4, GTPBP3, GTPBP4, H1-10, H1-2, H2AC18, H2AC20, H2AC25, H2AC6, H2AC8, H2AX, H2AZ1, H2AZ2, H2BC21, H2BC5, H2BC6, H2BC8, H3C10, H3C4, H4C3, H4C8, HADH, HADHB,
HAUS1, HAUS2, HAUS7, HCAR1, HELLS, HEXIM1, HILPDA, HJURP, HLA-DRB5, HMGB1, HMGB2, HMGCR, HMMR, HNRNPA3, HNRNPAB, HNRNPH1, HNRNPK, HNRNPR, HNRNPU, HOMER2, HOXC6, HPDL, HPRT1, HPS5, HROB,
HSD17B7, HSP90AA1, HSPA14, HSPA8, HSPB8, HSPD1, HSPE1, HSPH1, HYLS1, ICA1, ICAM3, ID2, ID3, IDI1, IDS, IER3, IFI6, IFRD1, IFRD2, IFT43, IFT88, IGBP1, IGFBP4, IL17RB, IL18,
ILF3, IMP4, INHBB, INIP, INSIG1, IPO4, IQCN, IQGAP3, IRF1, IRF2BPL, IRF7, IRF9, ISG15, ISG20, ISOC1, ITCH, ITGA2, ITGAE, ITM2B, JAK1, JARID2, JPT1, JUP, KCNH6, KCNK15,
KCNK6, KCTD6, KDM5B, KIAA0513, KIF11, KIF14, KIF20A, KIF23, KIF2C, KIF4A, KIFC1, KIFC3, KLF4, KLHDC2, KLHL28, KMT5B, KNTC1, KPNA2, KRT80, KRT86, KTI12, KTN1, KYNU, LAMB1, LARS1,
LBR, LDHA, LETMD1, LGALS3, LGALS8, LIG1, LIMA1, LMBRD1, LMCD1, LMNB1, LMNB2, LRFN4, LRP10, LRP8, LRR1, LRRC2, LTBP1, LTC4S, LYRM7, LYSMD2, MACF1, MAD2L2, MAEA, MAK16, MANF,
MAP6D1, MASTL, MAT2A, MAT2B, MATN2, MB, MCCC1, MCL1, MCM10, MCM2, MCM3, MCM4, MCM5, MCM7, MCM8, MDC1, MELK, METTL1, METTL21A, METTL2A, MGP, MICAL3, MICB, MIDEAS, MIGA1,
MIIP, MIMS2, MIS18A, MISP, MKI67, MKKS, MLEC, MMP17, MOCOS, MORC4, MPHOSPH10, MPZL2, MREG, MRFAP1, MRPL10, MRPL15, MRPL17, MRPL18, MRPL45, MRPS2, MRPS34, MSH3, MSRB3, MSTO1, MSX2,
MT1H, MT1X, MT2A, MTFP1, MTHFD1L, MTPN, MUC1, MVD, MXD3, MXD4, MYB, MYBBP1A, MYBL2, MYC, MYH14, MYH9, MYO19, MYO1B, MYO6, MYOF, MZT2B, N4BP2, NAA50, NAE1, NARF,
NBR1, NCAPD2, NCAPG, NCAPG2, NCAPH, NCOA3, NCOA7, NDC80, NDRG1, NDUFAF2, NDUFAF4, NDUFC2, NEBL, NETO2, NFATC3, NFKBIA, NHERF1, NHP2, NIBAN2, NIFK, NIP7, NKAIN1, NKD2, NLN, NME1,
NMNAT1, NOC2L, NOC3L, NOLC1, NOP16, NOP58, NOTCH1, NOTCH2NLA, NPDC1, NPEPL1, NPM3, NQO1, NQO2, NR2C2AP, NR2F2, NR4A2, NRBP1, NRDC, NRIP1, NRM, NT5C3A, NT5E, NTMT1, NUBPL, NUCB2,
NUCLEOLIN, NUDC, NUDT1, NUDT4, NUP107, NUP155, NUP205, NUP35, NUP85, NUP93, NUSAP1, NXPE2, NXT1, OCLN, OGFOD1, OGG1, OIP5, OLAH, OLFM1, OPTN, ORAI3, ORC1, OSBPL2, OSBPL7, OSGIN1,
OSR2, OSTF1, OVOL2, PA2G4, PABPC3, PACSIN1, PAICS, PAK1IP1, PARP1, PARP2, PAWR, PBK, PCGF6, PCLAF, PCNA, PCSK6, PDCD11, PDCD2L, PDCD5, PDCL3, PDIA3, PDLIM5, PDSS1, PDZK1, PFAS,
PFDN5, PGLYRP2, PHACTR2, PHF5A, PHGDH, PHLDA2, PIGP, PIK3R1, PIMREG, PINK1, PIP4K2A, PISD, PITPNC1, PKM, PLAAT3, PLAU, PLEC, PLEKHF2, PLEKHH1, PLK1, PLK4, PLLP, PLOD2, PLOD3, PLPBP,
PLPP2, PLXNB2, PMEPA1, PMM2, PMP22, PMPCB, PNP, PNPLA7, POC1A, POLA2, POLD1, POLD2, POLD3, POLE2, POLE3, POLH, POLQ, POLR1B, POLR1C, POLR1G, POLR2D, POLR3K, PPAN, PPAT, PPIA,
PPIF, PPIL1, PPME1, PPP1R3C, PPP2R2A, PPP2R2C, PPP4R3B, PPRC1, PPT1, PRC1, PRELID1, PRICKLE2, PRIM1, PRKCH, PRKDC, PRMT5, PRNP, PROM2, PRPF4, PRR11, PRR15L, PRR3, PRRC1, PRRC2A, PRSS23,
PRSS8, PSMA6, PSMD11, PSMD2, PSMG1, PSMG3, PSRC1, PTCD3, PTGES2, PTGES3, PTPRF, PTPRK, PTRH2, PTTG1, PTTG2, PUM3, PUS1, PUS7, PWP2, PYCR1, PYGL, R3HDM1, RAB24, RAB26, RAB31,
RAB5IF, RAB6A, RAB9A, RACGAP1, RAD51AP1, RAD51B, RAD51C, RAD54L, RAD9A, RAI14, RAMP1, RANBP1, RAP1GAP, RAPGEFL1, RARA, RARG, RASD1, RASL11B, RBBP8, RBBP8NL, RBM14, RBM47, RCAN1, RCC1, RCL1,
RECQL4, REEP1, RERE, RERG, RFC2, RFC3, RFC4, RFTN1, RFX5, RGL2, RGS16, RHBDF1, RHOBTB3, RHOC, RHOD, RIOK1, RNASEH2A, RNASEH2B, RNF130, RNF43, RNFT1, RNPS1, RPL13, RPL13A, RPL21,
RPL26, RPL34, RPL37, RPL7, RPL8, RPL9, RPP25, RPP40, RPS13, RPS18, RPS6KA5, RRM1, RRM2, RRP12, RRS1, RUVBL1, RUVBL2, RXRA, S100A10, S100A11, S100A16, S100A6, SAC3D1, SACK1D, SAT1,
SCARB1, SCARB2, SCFD2, SCIN, SCRN2, SDC1, SDF2L1, SEC11C, SEC63, SEH1L, SELENBP1, SEMA3C, SEMA4A, SERHL, SERINC1, SERPINA3, SERPINB1, SFXN1, SFXN2, SFXN4, SGCG, SH3BGRL, SH3BP4, SH3YL1, SHCBP1,
SIAH2, SIL1, SIVA1, SKA1, SKP2, SLC12A7, SLC17A5, SLC19A1, SLC1A5, SLC22A23, SLC22A5, SLC25A1, SLC25A15, SLC25A19, SLC25A25, SLC25A28, SLC25A33, SLC26A11, SLC26A2, SLC26A4, SLC27A2, SLC27A5, SLC29A1, SLC2A10, SLC2A8,
SLC35A1, SLC35B1, SLC38A1, SLC38A2, SLC3A2, SLC44A2, SLC66A3, SLC67A1, SLC6A14, SLC7A11, SLC7A5, SLC9A1, SLF2, SLX9, SMAP1, SMG1, SMIM14, SMN1, SMPD4, SNAPC1, SNAPIN, SNRNP25, SNRNP35, SNRPA1, SOX3,
SOX4, SPAG5, SPATS2L, SPDEF, SPDL1, SPINT1, SQLE, SQOR, SQSTM1, SREBF1, SRF, SRM, SRPRB, SRSF2, SSBP2, SSH3, SSRP1, ST3GAL1, ST7, STAG2, STAP2, STAT2, STC1, STMN1, STOM,
STON1, STT3A, STXBP4, SUCLG1, SUPT16H, SURF6, SUSD4, SUV39H2, SVIL, SWSAP1, SYAP1, SYT12, SYTL2, TACC1, TADA3, TAF7, TAF9, TAMM41, TAPBP, TASOR2, TATDN1, TAX1BP1, TBC1D31, TCF7, TCOF1,
TCP10L, TEDC2, TEF, TENT5C, TEP1, TFAM, TFAP2C, TFDP1, TFF1, TFPI, TFRC, TGIF1, TGIF2, THBS1, TICRR, TIMELESS, TIMM21, TIMP3, TIPARP, TJP2, TK1, TLCD3A, TLE1, TLE2, TLN2,
TM7SF2, TMBIM4, TMC4, TMEM132A, TMEM164, TMEM165, TMEM167B, TMEM17, TMEM256, TMEM267, TMEM38B, TMEM97, TMPO, TMSB4X, TMSB4XP6, TNFRSF11B, TNFRSF12A, TNFRSF21, TNFRSF25, TNS3, TOB1, TOM1L2, TOMM40, TOP2A, TOPBP1,
TP53INP1, TPBG, TPD52L1, TPM1, TPX2, TRA2A, TRAFD1, TRAM2, TRAP1, TREX1, TRIM24, TRIM28, TRIM4, TRIM58, TRIM74, TRIP10, TRIP13, TRMT1, TRMT61A, TROAP, TSC22D1, TSC22D3, TSC22D4, TSEN34, TSKU,
TSLIG3A, TSPAN1, TSPAN31, TSPAN5, TSPO, TTF2, TTK, TUBA1C, TUBA3C, TUBB4B, TUBB6, TUBG1, TUBGCP4, TUFT1, TWF1, TWNK, TXNDC15, TXNIP, TYMS, UBALD2, UBE2C, UBE2H, UBE2S, UBE2T, UBIAD1,
UCHL5, UCK2, UGCG, UGDH, UGT1A8, UHRF1, UNC119, UNG, UPF3B, UPK2, UQCC2, USP14, USP6, UTP3, UTP4, VAMP5, VAMP8, VASN, VHL, VKORC1, VMP1, VOPP1, VPS41, VSIG1, VTCN1,
WASHC3, WBP1, WDHD1, WDR12, WDR4, WDR46, WDR5, WDR74, WDSUB1, WWC1, WWP1, XBP1, XPC, XPO4, XPOT, XRCC2, XRCC5, YARS1, YIPF4, YPEL3, YPEL5, YWHAH, ZBED8L, ZC3H14, ZDHHC14,
ZDHHC7, ZER1, ZFP36L1, ZFYVE1, ZG16B, ZMYND19, ZNF136, ZNF14, ZNF217, ZNF239, ZNF26, ZNF277, ZNF33A, ZNF358, ZNF417, ZNF430, ZNF440, ZNF454, ZNF524, ZNF549, ZNF581, ZNF623, ZNF665, ZNF667, ZNF689,
ZNF696, ZNF703, ZNF786, ZSWIM8, ZWILCH, ZWINT, ZYX
